Gene set: OCUG-1
Species: Homo sapiens
Database: Enrichr library DepMap CRISPR GeneDependency CellLines 2023
Set type: genes whose CRISPR knockout reduces the fitness of a cancer cell line
Resource: https://depmap.org/

Genes (445):
ZNF580, C1orf35, H3-4, CEP68, NUDT16L1, SERPIND1, DHX57, WWTR1, MRPS31, TAF6L, PRKAG1, JMJD6, ZSWIM8, MSL1, SIRT7, AIP, TAGLN2, RASGRP2, TRIR, KMT2A, OLFML3, NAV1, ARL10, ATP5MC1, COQ2,
UFM1, CSKMT, NRBF2, SDHAF2, RAB24, NFE2L2, ITGAV, MEN1, PDCL, COX18, TUSC2, FOSL1, HNF1B, CXCL8, XTBD1, ZNF217, HOXD13, DPM2, CACNA1G, ABCB8, ASB10, IL4I1, ALG8, CSNK2A1, CUEDC2,
PLEKHG6, HSP90AA1, PDCD5, KCNA10, MED19, HID1, ADORA1, TAF4, ZNF212, IGF1R, PBX2, EHBP1L1, MAP2K2, CERS2, PTPN4, ST6GALNAC1, SAMD4B, ELMO2, PDIA2, MCMBP, FADD, STARD7, GLTP, ABHD17A, UBE2E3,
ICMT, SLC33A1, KRTCAP2, ZNF91, CDC42EP1, H2BC26, NACA2, RNF44, H2AC7, KLF14, ATP5PO, TMSB10, IRS2, SCARF1, ARL4C, MINDY2, IFITM2, ZNF687, EMC1, TADA2A, PDIA4, ARL4D, SURF4, RICTOR, SLC22A13,
HNRNPA0, DPEP3, GLS2, BEND3, PDCD2L, ISG15, CIT, UQCC3, PDE12, LLPH, RHOF, TRIM65, OR10C1, MIOS, ANKHD1, JPH4, B4GALT3, RHOA, RFX2, MAGEF1, STRIP1, PYGO2, SHARPIN, LENG1, UQCRQ,
RAPH1, UBAP2L, SCYL1, DSTYK, AQP7, HES7, MED23, ZNF786, YBX3, EEF1AKMT3, NAPRT, SMIM3, MYBL2, TTLL11, ADNP, FBXO45, FAM229A, SYNCRIP, CEBPA, POGZ, OVGP1, TSSK4, FUCA1, TACC3, EED,
OR4C46, GRIN3B, CHKA, SLC44A2, PLG, DNAJA1, SH3BP1, ZBTB48, RNF31, CEPT1, RSPH9, PDCD6, FLRT1, DDA1, RNF123, IDH3A, CHRAC1, E2F3, KAT6A, FNDC3B, JUN, HNRNPR, TAF5L, TRIM61, CCDC27,
PINK1, MAP3K11, H4C1, H2AC21, WDR26, CCDC22, SLC25A41, TXNL1, ZC3H10, ZNF593, ATP2C1, PROCA1, FKBP1A, NME3, UBE2V1, CEP131, MARVELD3, MAP10, IGFBP1, ZMIZ1, TSEN34, PHF13, SINHCAF, H1-4, SKI,
PIGO, TMEM41B, CCDC87, LTC4S, CEP85L, EHMT2, ZC3H3, HES6, TFAP4, DPM3, B3GNT9, PRR22, IFRD2, VTI1B, CAD, SALL3, RHOT1, EVA1C, PRRC2A, KLF16, CTAGE9, RAC3, ZNF185, MTA2, ELF2,
ANKRD17, H3C4, RAB7A, NME2, FMN1, MAPK14, RCOR2, PF4, RPRD1B, LST1, ESRRA, LRRC37A2, ARNT, CD276, SLC25A10, ERLEC1, DPPA2, CHTOP, STT3A, BOLA3, CAMLG, TM7SF2, MAEA, SSR2, SELENOH,
FSCN1, ANKRD52, ATF6B, CHPF2, RCOR1, LSM12, TRAF2, DPY19L2, SPIRE2, ENSA, SCNM1, ENDOG, GAB1, IER3IP1, CAPS, NUTM2A, UBR5, S100A11, RHBDL3, YPEL4, DUXA, NT5C, CNOT7, GDF11, MAP4,
PHF12, XYLT2, FEM1B, TBC1D10B, BCL2L12, FBLIM1, ZNF689, TYW2, UBE2S, UBE2J2, TOX4, FERMT2, ZEB1, RSAD1, RAB43, H2AC8, FAM25A, NDE1, NCKAP1, FAM186B, MUC20, FKBP2, FSCN2, EFR3A, SLC25A5,
BCAP31, MLX, NUTM2F, HSD17B12, KDM1A, CYS1, RUSC1, ESYT1, BRPF1, SIGLEC11, TMEM97, LRRC37B, XRCC1, DVL1, GLRX5, CNPY2, H3C11, RASAL3, RNASET2, UBE2H, NISCH, MTHFD1L, EXT1, PLCXD2, BRI3,
KRTAP17-1, ALG5, HJV, SUZ12, CCDC43, NPB, FAM168A, CPOX, ARID5A, VPS53, FAM219A, PTMS, KCNK4, INTS10, FAAP20, SAMD11, OST4, FAF2, STIP1, DNAJB12, AGFG2, AGPAT2, VANGL2, TIMM8A, FBXL6,
RPRD1A, NANOS1, TMED9, B3GNT4, MRM2, ADRM1, MRPS7, MFSD11, COASY, PCNX3, NFE2L3, ANKRD40, RPRD2, FAM50A, ASB16, MYH11, COX11, SQSTM1, THAP3, MT2A, AHCYL1, PRDX2, PLTP, UBXN7, LRRC37A3,
SETDB1, C8orf33, NCOA4, UMPS, KLHL25, MYG1, MGAT1, SLC9A3, LRRN4CL, STK40, DIPK1A, UTF1, FOXM1, ZFC3H1, LTB4R, ROPN1L, UBA5, VPS29, APOM, CA5A, ARTN, NFKBIE, TRMT6, IL9R, DDRGK1,
BBLN, CAST, ASH1L, HNRNPUL2, CCDC85B, KLHDC8A, MEAF6, C1QTNF12, TLE3, SLC4A7, RNF39, WWP1, AKIRIN1, SLC25A28, CRK, NRSN2, LGALS9B, IRAK1BP1, RNF168, MIX23, MAPK1IP1L, H3C7, TAFAZZIN, CBLN1, UNC50,
MICOS10, SLC3A2, PTRHD1, TMEM44, ZMYND8, GOLGA4, ARHGEF7, ARHGEF5, EIF3L, TAF1D, TBXAS1, PPARGC1B, CPLANE2, HNRNPA1L2, TBC1D10C, CRYGD, DDN, HES3, PDZD4, SLC16A5
